Organism: Caenorhabditis elegans
Source: Gene Ontology annotations
Aspect: molecular function
Evidence codes: IBA biological aspect of ancestor; IEA electronic annotation; IPI physical interaction

Genes annotated directly (6):
- bar-1 (Beta-catenin/armadillo-related protein 1): enables, IEA; IBA
- ctn-1 (Alpha-catulin): enables, IEA
- hmp-1 (Alpha-catenin-like protein hmp-1;Vinculin): enables, IEA
- hmp-2 (Armadillo/beta-catenin-like repeat protein;Beta-catenin-like protein hmp-2): enables, IPI with hmr-1 PMID:10952315; IPI with hmr-1 PMID:12847081; IPI with hmr-1 PMID:26412237; IEA; 1 more
- jac-1 (Fibronectin type-III domain-containing protein;Juxtamembrane domain-associated catenin): enables, IPI with hmr-1 PMID:12847081; IBA
- wrm-1 (Armadillo repeat-containing protein wrm-1): enables, IEA; IBA

GO term: cadherin binding
Binding to cadherin, a type I membrane protein involved in cell adhesion.
Identifier: GO:0045296
Parent terms: is a cell adhesion molecule binding
